Organism: Mus musculus
Source: Alliance of Genome Resources curated wild-type expression
Aspect: anatomical structure

Genes expressed here (12):
- Vegfd (vascular endothelial growth factor D): (TS17, RNA in situ) PMID:9622638
- Sox10 (SRY (sex determining region Y)-box 10): (TS15, immunohistochemistry) PMID:21674689
- Nav2 (neuron navigator 2): (TS15, RNA in situ) PMID:15158073
- Hey1 (hairy/enhancer-of-split related with YRPW motif 1): (TS15, RNA in situ) PMID:10415358
- Cd44 (CD44 antigen): (TS15, immunohistochemistry) PMID:7507029
- Fgf8 (fibroblast growth factor 8): (TS17, RNA in situ) PMID:7768185
- Sp5 (trans-acting transcription factor 5): (TS17, RNA in situ) PMID:11231070
- Slit2 (slit guidance ligand 2): (TS15, RNA in situ) PMID:10433822
- Kit (Kit proto-oncogene receptor tyrosine kinase): (TS17, RNA in situ) PMID:7536655
- Slit3 (slit guidance ligand 3): (TS15, RNA in situ) PMID:10433822
- Prrx2 (paired related homeobox 2): (TS15, knock-in reporter) PMID:9729491
- Ccbe1 (collagen and calcium binding EGF domains 1): (TS17, RNA in situ) PMID:22252499

Further genes annotated to more specific terms (8):
Bmp4, Cdkn1a, Foxi3, Hes6, Mki67, Nkx2-3, Osr1, Sfrp2

Structure: 2nd branchial groove
Identifier: EMAPA:16396
Parent terms: is a branchial groove; part of 2nd branchial arch
Child terms with annotated genes: 2nd branchial groove ectoderm (10)
